Organism: Homo sapiens
Source: DisGeNET, curated associations
Class: Disease or Syndrome

Associated genes (6):
- RNASEH2B (ribonuclease H2 subunit B): score 0.70; CTD, GENOMICS_ENGLAND, UNIPROT; 8 papers
- TREX1 (three prime repair exonuclease 1): score 0.50; CTD; 1 papers
- ADAR (adenosine deaminase RNA specific): score 0.30; CTD; 1 papers
- USP18 (ubiquitin specific peptidase 18): score 0.30; CTD; 0 papers
- SAMHD1 (SAM and HD domain containing deoxynucleoside triphosphate triphosphohydrolase 1): score 0.30; CTD; 1 papers
- IFIH1 (interferon induced with helicase C domain 1): score 0.30; CTD; 1 papers

Disease: Aicardi-Goutieres Syndrome 2
UMLS: C3489724
